# medium-chain fatty acid biosynthetic process (GO:0051792)

Organism: Mus musculus
Source: miEAA, GO Annotations indirect mature

microRNAs (21):
- mmu-miR-1955-3p
- mmu-miR-331-5p
- mmu-miR-532-3p
- mmu-miR-709
- mmu-miR-324-3p
- mmu-miR-470-5p
- mmu-miR-3086-3p
- mmu-miR-466j
- mmu-miR-466i-5p
- mmu-miR-466n-5p
- mmu-miR-466d-5p
- mmu-miR-466k
- mmu-miR-466h-5p
- mmu-miR-669m-5p
- mmu-miR-103-3p
- mmu-miR-1906
- mmu-miR-5098
- mmu-miR-298-5p
- mmu-miR-107-3p
- mmu-miR-466l-5p
- mmu-miR-466m-5p
